# cerebellar ataxia, neuropathy, and vestibular areflexia syndrome

Organism: Xenopus tropicalis
Source: Alliance of Genome Resources disease annotations
Evidence codes: IEA electronic annotation

A syndrome characterized by adult onset of features ranging from isolated sensory peripheral neuropathy to slowly progressive cerebellar ataxia, neuropathy, and vestibular areflexia that has material basis in homozygous or compound heterozygous pentanucleotide repeat expansion or truncation mutations in the RFC1 gene on chromosome 4p14. Additional associated features include cough and gastroesophageal reflux.

Associated genes (1):
- rfc1 (replication factor C subunit 1): implicated via orthology, IEA based on RFC1 (Hsa)

Identifier: DOID:0070148
Synonyms: CANVAS; CEREBELLAR ATAXIA WITH NEUROPATHY AND BILATERAL VESTIBULAR AREFLEXIA SYNDROME; hereditary sensory and autonomic neuropathy type 1B; hereditary sensory and autonomic neuropathy, type IB; hereditary sensory and autonomic neuropathy, type I, with cough and gastroesophageal reflux; hereditary sensory neuropathy type 1B
Parent terms: is a hereditary sensory and autonomic neuropathy; is a autosomal recessive disease; is a cerebellar ataxia; is a syndrome; is a gastroesophageal reflux disease; is a Bilateral Vestibulopathy; is a Cough
